Limb apraxia
Homo sapiens, Human Phenotype Ontology gene annotations

Difficulty in performing the correct execution of limbs movements in absence of motor impairment.

Identifier: HP:0030217
Parent terms: is a Apraxia

Genes with this phenotype in their diseases (2):
- MAPT (microtubule associated protein tau): Progressive supranuclear palsy-progressive non-fluent aphasia syndrome (ORPHA:240112, occasional); Progressive supranuclear palsy-corticobasal syndrome (ORPHA:240103, very frequent)
- MECP2 (methyl-CpG binding protein 2): Rett syndrome (ORPHA:778, frequent)
